# establishment of planar polarity

Organism: Homo sapiens
Source: Harmonizome dataset GO Biological Process Annotations 2025
Set type: biological process
Association: gene-biological process associations from curated gene annotations
Measurement: association by literature curation

Coordinated organization of groups of cells in the plane of an epithelium, such that they all orient to similar coordinates. (Gene Ontology, GO_0001736)

Genes (8):
BRSK2, INTU, CELSR1, BRSK1, FUZ, WDPCP, VANGL2, NPHP1

Link: http://amigo.geneontology.org/amigo/term/GO:0001736
